Organism: Rattus norvegicus
Source: miEAA, GO Annotations indirect mature

microRNAs (6):
- rno-miR-200a-3p
- rno-miR-93-5p
- rno-miR-140-5p
- rno-miR-9a-5p
- rno-miR-34a-5p
- rno-miR-138-5p

microRNA set: regulation of peroxisome proliferator activated receptor signaling pathway (GO:0035358)
